Drugs and their targets in the Therapeutic Target Database (DSigDB)
Organism: Homo sapiens
Each line gives the genes, then the name.

inhibitor of ADA, SLC29A1; drug s of ADA -> dipyridamole
inhibitor of ADA -> AC1NRB3Z
inhibitor of ADA -> CHEMBL43742
inhibitor of ADA -> FR-221647
inhibitor of ADA -> CHEMBL295003
inhibitor of ADA; drug s of ADA -> Fludarabine
inhibitor of ADA; drug s of ADA -> Cladribine
inhibitor of ADA -> CHEMBL81390
inhibitor of ADA -> CHEMBL295417
inhibitor of ADA -> Purine riboside
inhibitor of ADA -> UNII-10302WQ21V
inhibitor of ADA -> CHEMBL43261
inhibitor of ADA -> AC1NRB45
inhibitor of ADA -> CHEMBL93647
inhibitor of ADA -> (+)-EHNA
inhibitor of ADA -> CHEMBL42063
inhibitor of ADA -> 3-(6-Amino-purin-9-yl)-4-phenethyloxy-butan-2-ol
inhibitor of ADA -> 6-HYDROXY-7,8-DIHYDRO PURINE NUCLEOSIDE
inhibitor of ADA -> 1ndy
inhibitor of ADA -> 1-Deazaadenosine
inhibitor of ADA -> 6-Hydroxy-1,6-Dihydro Purine Nucleoside
inhibitor of ADAM17; drug s of ADAM17 -> GW3333
inhibitor of ADAM17 -> Methotrexate hydrate
inhibitor of ADAM17; drug s of ADAM17 -> DPC-333
inhibitor of ADAM17 -> IM-491
inhibitor of ADAM17, TNF -> CHEMBL306090
inhibitor of ADAMTS4 -> SureCN4651862
inhibitor of ADAMTS4, ADAMTS5 -> CHEMBL417537
drug s of ADCY1 -> AMP dianion
inhibitor of ADCY2 -> forskolin
inhibitor of ADCY2 -> 2',5'-Dideoxyadenosine 3'-monophosphate
inhibitor of ADK -> 6-Benzylthioinosine
inhibitor of ADK -> 5-iodo,5'-deoxytubercidin
inhibitor of ADK -> IODOTUBERCIDIN
inhibitor of ADK, SRD5A1, SRD5A2 -> CHEMBL356141
inhibitor of ADORA1 -> CHEMBL399774
inhibitor of ADORA1 -> Cirsimarin
antagonist of ADORA1; drug s of ADORA1 -> Naxifylline
inhibitor of ADORA1 -> para-Iodoamphetamine
inhibitor of ADORA1 -> 132861-87-1
